# ZNF429 (zinc finger protein 429)

Organism: Homo sapiens
Source: ChEA3 tissue library, all tissues
Content: genes co-expressed with the factor in samples of this tissue

Co-expressed genes (300):
AP000349.1, AP000349.2, PIGB, CTC-278L1.1, TAF5, ZNF72BP, BIRC2, EIF4A2P3, ARMCX1, RP11-744D14.1, CBX3P1, EIF4A2P4, PSMC1P9, CTD-2410N18.1, SMIM18, LRRC28, ZNF849P, ACTG1P4, LIN54, HNRNPA1P64, XYLB, RP11-574E24.3, SOX11, ZNF728, SMURF2P1,
PARP1P1, USP46, NFIA, CTD-2542C24.14, TEX9, CTC-359D24.3, RPL21P3, CC2D2B, RP5-1063M23.3, RPSAP63, SMARCE1P6, EEF1A1P36, MORF4L1P1, UBTFL11, RP1L1, CTD-2267D19.4, CHST7, RPF1, RRP15, ZFAND6, CTD-2206N4.4, RP11-114G11.3, PTBP2, RP11-1018J11.1, AIMP1,
RP11-113A11.1, QTMAN, RASGEF1B, LRRC27, AGBL1, RSPH14, RP11-677N16.1, NBEA, BTF3L4, AC007238.1, RP11-278L15.6, RPS27AP1, RXRB, ZC3H15, AC064850.4, PRR3, FARSB, LRRC8E, PSMG4, ETNK1, HSD17B7, HNRNPA1P12, RPSAP9, EPS15L1, SAMD3,
FSAF1, RPSAP8, H3P16, AC002985.3, CIBAR1P2, CCNJ, HECW2, B3GNT4, POTEJ, RPL9P18, SLC48A1, RFTN1P1, ING3, RPL3P9, AC105339.1, LANCL1, ZNF605, RPS20P35, HMGN2P17, SMARCC2, KIAA1210, TBC1D27P, HNRNPH1, TAF12, ZNF713,
RPL5P1, SPCS2P4, ZNF835, SMARCA5, FNDC4, EEF1A1P42, C10orf67, IRGM, KLHL34, EXOC3L4, KBTBD12, ZNF821, RPL15P2, RPL12P14, SNRNP27, LRRC40, ZNF519, SMC2, RP11-435F17.1, LIX1L, CCDC125, RP11-749H20.3, ARX, FPGT-TNNI3K, MARCKSL1P2,
LRRC37BP1, PRPF3, AC073333.1, CFDP1, NUP50, ZNF112, RUFY2, CA5BP1, ANAPC15, AC010886.2, RP11-313J2.1, CASP2, WDR47, NSDHL, LDHAL6A, TMEM33, MED13L, FAM227A, RP11-849F2.7, AC079834.1, WDR93, TMEM230, TIGD1, SRP19, HSP90AB3P,
RP11-343H5.4, SYCE2, ACOT11, HMGN2P46, ACTG1P9, SRGAP2, SLC22A23, TOMM5, EEF1B2P6, EDRF1, SCAF4, RP11-170M17.2, PSMC1P1, AC006042.8, RP4-612B18.1, RUFY3, IDO2, TMEM120B, IKZF4, ATAT1, RP11-461G12.2, HSP90AA2P, TUBAP2, AC110926.4, WSB2,
ZSCAN30, RUNX1T1, HINFP, C8orf34, RPL7AP6, LRRC37B, DCP1A, TFAP4, EFCAB3, AC007906.1, ZNF501, Z97634.3, PTGES3, NDUFB3, ZNF665, ENOX1, GSG1, FOXD2, RP11-288H12.3, DIABLO, ZNF286B, TCTN1, OLA1P3, MPV17L, HTN1,
INO80C, CFAP69, RP11-10O17.1, KCNV1, CYP51A1, GPR37L1, LRTOMT, NFU1, RP11-692N5.2, MCMDC2, KCP, UPB1, TRA2A, ZNF492, PDCL, AL023806.1, MORF4L1, PAN3, AC017081.1, AC017081.3, DYNAP, PDZD7, SLC22A25, NAGPA, RP11-123C21.2,
FBXO15, RP11-288E14.2, RP11-111M22.2, ZCCHC7, AP002962.1, PDCD5, CROCCP3, PIP4K2A, LRRC19, NXNL2, ZNF471, PAK5, ZNF814, CAPS2, RPS3AP5, RPL7P23, MRPL50, FAM228B, RP11-455G16.1, ZNF670-ZNF695, FAM227B, LCLAT1, TMEM67, AC008072.1, HNRNPA1L3,
RPL26P30, CEP43, FAM47E, STPG1, ALDH7A1, CCDC90B, PGM2L1, FAM13B, SAG, TMEM266, H3-5, EEF1A1P14, PQBP1, LDHAL6CP, RP11-134G8.6, DCAKD, C6orf62, ZNF480, CCDC169, STAG3L2, RBFA, CCDC122, ANKRD36BP2, PTRH1, RPL7P32,
CHST5, TMPRSS13, PIAS4, AC006386.1, AC012005.1, CTD-2521M24.4, SYS1, CDKAL1, ANKS4B, RPSAP26, RO60, SLC9A4, RP11-646I6.3, SPATA6L, CYB5R4, SKP1, IGFL4, MLLT11, RP1-76C18.1, RP11-628J14.1, MXI1, XPNPEP1, INSL6, ZNF347, EEF1A1P10
